Disease: Fanconi anemia complementation group G
Species: Mus musculus
Database: Alliance of Genome Resources disease annotations
Description: A Fanconi anemia that has material basis in homozygous or compound heterozygous mutation in the XRCC9 gene on chromosome 9p13.
Identifier: DOID:0111086
Synonyms: FANCG; FANCG-related disorder
Parent terms: is a monogenic disease; is a Fanconi anemia
Evidence codes: IEA electronic annotation

Associated genes (1):
- Fancg (Fanconi anemia, complementation group G): implicated via orthology, IEA based on FANCG (Hsa)
